Organism: Homo sapiens
Source: miEAA, NPInter mature

microRNAs (3):
hsa-miR-2276-3p hsa-miR-888-3p hsa-miR-744-3p

microRNA set: VPS37C
